GO term: ErbB-3 class receptor binding
Species: Macaca mulatta
Database: Gene Ontology annotations
Description: Binding to the protein-tyrosine kinase receptor ErbB-3/HER3.
Identifier: GO:0043125
Synonyms: HER3 receptor binding
Parent terms: is a signaling receptor binding
Aspect: molecular function
Evidence codes: IEA electronic annotation

Genes annotated directly: enables, IEA (5):
- CDK5 (cyclin dependent kinase 5)
- ERBB2 (erb-b2 receptor tyrosine kinase 2)
- ERBB3 (erb-b2 receptor tyrosine kinase 3)
- NRG1 (neuregulin 1)
- PIK3R1 (phosphoinositide-3-kinase regulatory subunit 1)
